Organism: Rattus norvegicus
Source: Gene Ontology annotations
Aspect: biological process
Evidence codes: ISO sequence orthology

Genes annotated directly (2):
- Adam11 (ADAM metallopeptidase domain 11): involved in, ISO
- Scn11a (sodium voltage-gated channel alpha subunit 11): involved in, ISO

GO term: behavioral response to acetic acid induced pain
Any process that results in a change in the behaviour of an organism as a result of an acetic acid pain stimulus.
Identifier: GO:0061367
Parent terms: is a behavioral response to chemical pain
